Drugs and their targets in the Therapeutic Target Database (DSigDB)
Organism: Homo sapiens
Each line gives the genes, then the name.

inhibitor of AKR1B1 -> CHEMBL602309
inhibitor of AKR1B1 -> SureCN6206670
inhibitor of AKR1B1 -> Mangiferin
inhibitor of AKR1B1 -> Spr-210
inhibitor of AKR1B1 -> CHEMBL291659
inhibitor of AKR1B1 -> CHEMBL199028
inhibitor of AKR1B1 -> N-Acetyl-DL-alanine
inhibitor of AKR1B1 -> Triptocalline A
inhibitor of AKR1B1 -> 7,3',4'-Trihydroxyflavone
inhibitor of AKR1B1 -> Benzenesulfonylamino-acetic acid
inhibitor of AKR1B1 -> AGN-PC-0NK69X
inhibitor of AKR1B1 -> CHEMBL72368
inhibitor of AKR1B1 -> 6-(benzenesulfonyl)-2,3-dihydropyridazin-3-one
inhibitor of AKR1B1 -> CHEMBL254213
inhibitor of AKR1B1 -> 3-[5-(3-nitrophenyl)thiophen-2-yl]propanoic acid
inhibitor of AKR1B1 -> IDD594
inhibitor of AKR1B1 -> CHEMBL56345
inhibitor of AKR1B1 -> CHEMBL1099063
inhibitor of AKR1B1 -> CHEMBL56447
inhibitor of AKR1B1 -> Tamarixetin 3-glucoside-7-sulfate
inhibitor of AKR1B1 -> SureCN6207180
inhibitor of AKR1B1 -> Tingenin B
inhibitor of AKR1B1 -> SureCN6206673
inhibitor of AKR1B1 -> Epalrestate
inhibitor of AKR1B1 -> INHIBITOR IDD 384
inhibitor of AKR1B1; drug s of AKR1B1 -> {5-fluoro-2-methyl-1-[4-(methylsulfinyl)benzylidene]-1h-inden-3-yl}acetic acid
inhibitor of AKR1B1 -> CHEMBL56890
inhibitor of AKR1B1 -> Imirestat
inhibitor of AKR1B1 -> CHEMBL464868
inhibitor of AKR1B1 -> alrestatin
inhibitor of AKR1B1 -> CHEMBL56650
drug s of SLC5A2; blocker of SLC5A2; inhibitor of AKR1B1 -> PONALRESTAT
inhibitor of AKR1B1 -> CHEMBL459374
inhibitor of AKR1B1 -> 6,7-dihydroxyflavone
inhibitor of AKR1B1 -> Isorhamnetin 3,7-disulfate
inhibitor of AKR1B1 -> quercetin 3-O-neohesperidoside
inhibitor of AKR1B1 -> CHEMBL590016
inhibitor of AKR1B1 -> SureCN6206599
inhibitor of AKR1B1 -> CHEMBL369911
inhibitor of AKR1B1 -> (4-Methyl-2-oxo-2H-quinolin-1-yl)-acetic acid
